Organism: Homo sapiens
Source: Enrichr library DisGeNET
Set type: genes associated with a disease
Resource: https://www.disgenet.org

Genes (54):
ACTB, ADH1B, ADNP, AKR1A1, AVP, BCL2, BCL6, BPIFA1, C20orf181, CASP3, CASP8, CAT, CD44, CHL1, CXCR3, CYP2E1, DAPK1, ERCC6L, FAF1, FAS, FASLG, FCGR2B, FCGR2C, GABPA, GSTP1,
IFNG, IKBKB, IL1A, IL6, ITIH4, L1CAM, MAPK1, MAPK8, MECP2, MEIS1, MIR196B, NFE2L2, NFKB1, NOS1, OTX2, PDGFRA, PIK3CA, PIK3CB, PIK3CD, PIK3CG, POMC, PPARA, PQBP1, REST, SLITRK2,
SRF, STAT3, TNF, VIP

Set: Fetal Alcohol Syndrome
